Organism: Escherichia coli K-12
Source: Gene Ontology annotations
Aspect: biological process
Evidence codes: EXP inferred from experiment; IBA biological aspect of ancestor; IDA direct assay; IMP mutant phenotype

Genes annotated directly (4):
- ybhL (Bax1-I family protein YbhL): involved in, IBA
- cpxP (periplasmic protein CpxP): acts upstream of or within, EXP PMID:16303867
- BipP: involved in, IDA PMID:39841140
- yccA (modulator of FtsH protease): acts upstream of or within, IMP PMID:9636708 | involved in, IBA

Further genes annotated to more specific terms (2):
- flgM (anti-sigma factor for FliA (sigma(28)))
- rssB (regulator of RpoS)

GO term: regulation of proteolysis
Any process that modulates the frequency, rate or extent of the hydrolysis of a peptide bond or bonds within a protein.
Identifier: GO:0030162
Synonyms: regulation of peptidolysis
Parent terms: is a regulation of protein metabolic process
Regulates: regulates proteolysis
Child terms with annotated genes: negative regulation of proteolysis (1); positive regulation of proteolysis (1)
